Organism: Homo sapiens
Source: Human Protein Atlas

Genes (19):
CD163, CRP, F2, F8, FN1, HP, IL6, ITIH4, MRGPRX1, ORM1, ORM2, REG3A, REG3G, SAA1, SAA2, SAA4, SERPINA1, SERPINA3, SERPINF2

Gene class: Acute phase
